# fatty acid transmembrane transporter activity

Organism: Bos taurus
Source: Gene Ontology annotations
Aspect: molecular function
Evidence codes: IEA electronic annotation; ISS sequence or structural similarity

Enables the transfer of fatty acids from one side of a membrane to the other. Fatty acids are aliphatic monocarboxylic acids liberated from naturally occurring fats and oils by hydrolysis.

Genes annotated directly (3):
- SLC27A2 (solute carrier family 27 member 2): enables, IEA
- SLC27A1 (solute carrier family 27 member 1): enables, IEA
- SLC43A3 (solute carrier family 43 member 3): enables, IEA; ISS

Further genes annotated to more specific terms (10):
- ABCD1 (ATP binding cassette subfamily D member 1)
- ABCD2 (ATP binding cassette subfamily D member 2)
- ABCD3 (ATP binding cassette subfamily D member 3)
- ABCD4 (ATP binding cassette subfamily D member 4)
- FABP4 (fatty acid binding protein 4, adipocyte)
- FABP5 (fatty acid binding protein 5)
- MFSD2A (MFSD2 lysolipid transporter A, lysophospholipid)
- SLC22A9 (solute carrier family 22 (organic anion transporter), member 9)
- SLC2A1 (solute carrier family 2 member 1)
- UCP2 (uncoupling protein 2)

Identifier: GO:0015245
Synonyms: fatty acyl transporter activity
Parent terms: is a monocarboxylic acid transmembrane transporter activity; is a lipid transmembrane transporter activity
Child terms with annotated genes: long-chain fatty acid transmembrane transporter activity (11); short-chain fatty acid transmembrane transporter activity (1)
